WP_CHOLESTEROL_BIOSYNTHESIS_PATHWAY_IN_HEPATOCYTES
Homo sapiens, MSigDB 2026.2.Hs, WikiPathways

Cholesterol biosynthesis pathway in hepatocytes

Exact source: WP5329

Members (43):
- ABCA1 (ATP binding cassette subfamily A member 1)
- ABCG1 (ATP binding cassette subfamily G member 1)
- ACAT2 (acetyl-CoA acetyltransferase 2)
- ACOT1 (acyl-CoA thioesterase 1)
- ACOT2 (acyl-CoA thioesterase 2)
- ACSL1 (acyl-CoA synthetase long chain family member 1)
- ACSL3 (acyl-CoA synthetase long chain family member 3)
- CH25H (cholesterol 25-hydroxylase)
- CYP27A1 (cytochrome P450 family 27 subfamily A member 1)
- CYP46A1 (cytochrome P450 family 46 subfamily A member 1)
- CYP51A1 (cytochrome P450 family 51 subfamily A member 1)
- CYP7A1 (cytochrome P450 family 7 subfamily A member 1)
- DHCR24 (24-dehydrocholesterol reductase)
- EBP (EBP cholestenol delta-isomerase)
- ELOVL2 (ELOVL fatty acid elongase 2)
- ELOVL3 (ELOVL fatty acid elongase 3)
- ELOVL4 (ELOVL fatty acid elongase 4)
- ELOVL5 (ELOVL fatty acid elongase 5)
- FADS2 (fatty acid desaturase 2)
- FDFT1 (farnesyl-diphosphate farnesyltransferase 1)
- FDPS (farnesyl diphosphate synthase)
- GGPS1 (geranylgeranyl diphosphate synthase 1)
- HMGCR (3-hydroxy-3-methylglutaryl-CoA reductase)
- HMGCS1 (3-hydroxy-3-methylglutaryl-CoA synthase 1)
- HMGCS2 (3-hydroxy-3-methylglutaryl-CoA synthase 2)
- HSD17B7 (hydroxysteroid 17-beta dehydrogenase 7)
- IDI1 (isopentenyl-diphosphate delta isomerase 1)
- IDI2 (isopentenyl-diphosphate delta isomerase 2)
- LBR (lamin B receptor)
- LSS (lanosterol synthase)
- MSMO1 (methylsterol monooxygenase 1)
- MVD (mevalonate diphosphate decarboxylase)
- MVK (mevalonate kinase)
- MYLIP (myosin regulatory light chain interacting protein)
- NR1H2 (nuclear receptor subfamily 1 group H member 2)
- NR1H3 (nuclear receptor subfamily 1 group H member 3)
- NSDHL (NAD(P) dependent 3-beta-hydroxysteroid dehydrogenase NSDHL)
- PLPP6 (phospholipid phosphatase 6)
- PMVK (phosphomevalonate kinase)
- SC5D (sterol-C5-desaturase)
- SCD (stearoyl-CoA desaturase)
- SREBF1 (sterol regulatory element binding transcription factor 1)
- TM7SF2 (transmembrane 7 superfamily member 2)
